microRNA set: GO0035912 dorsal aorta morphogenesis
Species: Mus musculus
Database: miEAA, miRWalk GO mature

microRNAs (4):
mmu-miR-15a-5p mmu-miR-1a-3p mmu-miR-133a-3p mmu-miR-124-3p
